Phenotype: increased frequency of apoptosis
Species: Schizosaccharomyces pombe
Database: PomBase single-locus phenotype annotations
Description: A cell population phenotype in which the frequency of occurrence of apoptosis is increased. Apoptosis is a form of cell death characterized by rounding-up of the cell, retraction of pseudopodes, reduction of cellular volume (pyknosis), chromatin condensation, nuclear fragmentation (karyorrhexis), plasma membrane blebbing and fragmentation of the cell into apoptotic bodies.
Identifier: FYPO:0000377
Synonyms: increased apoptosis; increased apoptotic frequency
Parent terms: is a cell population phenotype; is a abnormal phenotype

Genes whose perturbation gives this phenotype (16):
- cdc18 (MCM loader): cdc18-K46 (unknown, Not assayed or wild type, microscopy) PMID:16371652
- cdc2 (cyclin-dependent protein kinase Cdk1/Cdc2): cdc2-Y15F (amino_acid_mutation, Not assayed or wild type, microscopy) PMID:16371652
- dfp1 (Hsk1-Dfp1 kinase complex regulatory subunit Dfp1): dfp1-1-459 (partial_amino_acid_deletion, Not assayed or wild type, microscopy) PMID:16371652; dfp1-1-376 (partial_amino_acid_deletion, Not assayed or wild type, microscopy) PMID:16371652; dfp1delta13-240 (partial_amino_acid_deletion, Not assayed or wild type, microscopy) PMID:16371652; 2 more
- hus1 (checkpoint clamp complex protein Hus1): hus1delta (deletion, microscopy) PMID:16371652
- orc2 (origin recognition complex subunit Orc2): orp2-2 (unknown, Not assayed or wild type, microscopy) PMID:16371652; orp2-7 (unknown, Not assayed or wild type, microscopy) PMID:16371652
- orc5 (origin recognition complex subunit Orc5): orc5-H37 (amino_acid_mutation, Not assayed or wild type, microscopy) PMID:16371652; orc5-H30 (unknown, Not assayed or wild type, microscopy) PMID:16371652; orc5-H19 (amino_acid_mutation, Not assayed or wild type, microscopy) PMID:16371652
- ppr10 (protein Ppr10): ppr10::KanMX6 (disruption, Null, microscopy) PMID:27886462
- ppr3 (PPR repeat-containing protein Ppr3): ppr3delta (deletion, microscopy) PMID:27886462
- ppr4 (translation regulator Ppr4): ppr4delta (deletion, microscopy) PMID:27886462
- ppr6 (PPR-repeat protein ppr6): ppr6delta (deletion, microscopy) PMID:27886462
- rad1 (checkpoint clamp complex protein Rad1): rad1delta (deletion, microscopy) PMID:16371652
- rad17 (RFC-like checkpoint protein Rad17): rad17delta (deletion, microscopy) PMID:16371652
- rad26 (ATR checkpoint kinase regulatory subunit Rad26): rad26delta (deletion, microscopy) PMID:16371652
- rad3 (ATR checkpoint kinase Rad3): rad3delta (deletion, microscopy) PMID:16371652
- rad9 (checkpoint clamp complex protein Rad9): rad9delta (deletion, microscopy) PMID:16371652
- trz2 (3'-tRNA-processing endonuclease Trz2): trz2+ (wild_type, Overexpression, microscopy) PMID:30393157; trz2+ (wild_type, Overexpression, Flow cytometry data) PMID:30393157
